VIT domain
Homo sapiens, Harmonizome dataset InterPro Predicted Protein Domain Annotations

Link: https://www.ebi.ac.uk/interpro/entry/IPR013694
Set type: protein domain
Association: protein-protein domain associations by sequence similarity to domain signatures
Measurement: association by computational motif search

Genes (10):
- ITIH1 (inter-alpha-trypsin inhibitor heavy chain 1)
- ITIH2 (inter-alpha-trypsin inhibitor heavy chain 2)
- ITIH3 (inter-alpha-trypsin inhibitor heavy chain 3)
- ITIH4 (inter-alpha-trypsin inhibitor heavy chain 4)
- ITIH5 (inter-alpha-trypsin inhibitor heavy chain 5)
- ITIH6 (inter-alpha-trypsin inhibitor heavy chain family member 6)
- PARP4 (poly(ADP-ribose) polymerase family member 4)
- VWA5A (von Willebrand factor A domain containing 5A)
- VWA5B1 (von Willebrand factor A domain containing 5B1)
- VWA5B2 (von Willebrand factor A domain containing 5B2)
